transmembrane transport
Sus scrofa, Gene Ontology annotations

The process in which a solute is transported across a lipid bilayer, from one side of a membrane to the other.

Identifier: GO:0055085
Synonyms: membrane transport
Parent terms: is a transport; is a cellular process
Child terms with annotated genes: sulfite transmembrane transport (2); amino acid transmembrane transport (91); xenobiotic transmembrane transport (8); nitrate transmembrane transport (2); nucleotide-sugar transmembrane transport (14); polyol transmembrane transport (5); carbohydrate transmembrane transport (35); monoatomic ion transmembrane transport (712); vacuolar transmembrane transport (9); carbon dioxide transmembrane transport (4); phosphate ion transmembrane transport (9); borate transmembrane transport (1); vitamin transmembrane transport (18); oligopeptide transmembrane transport (12); RNA import into mitochondrion (4); alkanesulfonate transmembrane transport (4); sodium-independent organic anion transport (9); azole transmembrane transport (11); xenobiotic export from cell (7); cytosol to endoplasmic reticulum transport (4); sodium-dependent organic cation transport (1); protein transmembrane transport (48); urea transmembrane transport (3); ammonium transmembrane transport (7); methylammonium transmembrane transport (2); purine-containing compound transmembrane transport (26); pyrimidine-containing compound transmembrane transport (13); hydrogen peroxide transmembrane transport (3); plasma membrane selenite transport (1); import across plasma membrane (122); export across plasma membrane (42); cytosol to Golgi apparatus transport (2); nucleoside transmembrane transport (8); nucleotide transmembrane transport (21); S-adenosyl-L-methionine transmembrane transport (1); polyamine transmembrane transport (9); sulfate transmembrane transport (15); carnitine transmembrane transport (8); O-acyl-L-carnitine transmembrane transport (2); carboxylic acid transmembrane transport (109); mitochondrial transmembrane transport (45)
Aspect: biological process
Further genes annotated only to more specific terms: 577
Evidence codes: IBA biological aspect of ancestor; IDA direct assay; IEA electronic annotation; ISS sequence or structural similarity

Genes annotated directly (5):
- ABCG2A (ATP binding cassette subfamily G member 2A): involved in, ISS
- ATP1B1 (ATPase Na+/K+ transporting subunit beta 1): involved in, IDA PMID:18075585
- SLC22A6 (solute carrier family 22 member 6): involved in, IEA; IBA; ISS
- ATP1A1 (ATPase Na+/K+ transporting subunit alpha 1): involved in, IDA PMID:18075585
- SLC4A4 (solute carrier family 4 member 4): involved in, IBA; IEA

Genes annotated directly: involved in, IBA (19):
- ABCG5 (ATP binding cassette subfamily G member 5)
- ATP13A1 (ATPase 13A1)
- ATP7B (ATPase copper transporting beta)
- MFSD2A (MFSD2 lysolipid transporter A, lysophospholipid)
- MFSD2B (MFSD2 lysolipid transporter B, sphingolipid)
- SLC35A4 (solute carrier family 35 member A4)
- SLC35A5 (solute carrier family 35 member A5)
- SLC35D3 (solute carrier family 35 member D3)
- SLC35E1 (solute carrier family 35 member E1)
- SLC35E2 (solute carrier family 35 member E2)
- SLC35E3 (solute carrier family 35 member E3)
- SLC35E4 (solute carrier family 35 member E4)
- SLC4A1 (solute carrier family 4 member 1)
- SLC4A10 (solute carrier family 4 member 10)
- SLC4A11 (solute carrier family 4 member 11)
- SLC4A3 (solute carrier family 4 member 3)
- SLC4A7 (solute carrier family 4 member 7)
- SLC4A8 (solute carrier family 4 member 8)
- SLC4A9 (solute carrier family 4 member 9)

Genes annotated directly: involved in, IEA (487):
A0A287AE00, A0A8W4FDY7, A0A8W4FFV6, A0A8W4FG15, A0A8W4FI97, A0A8W4FIG0, ABCA1, ABCA12, ABCA13, ABCA14, ABCA16, ABCA2, ABCA3, ABCA4, ABCA5, ABCA6, ABCA7, ABCA8, ABCA9, ABCB1, ABCB10, ABCC1, ABCC9, ABCD1, ABCD2,
ABCD3, ABCD4, ABCG4, ABCG8, AQP1, AQP10, AQP11, AQP12, AQP2, AQP3, AQP4, AQP5, AQP6, AQP7, AQP8, AQP9, BCL2L1, BCL2L10, BCL2L2, BEST1, BOK, C6, C7, C8A, C8B,
C8G, C9, CACNA1A, CACNA1B, CACNA1C, CACNA1D, CACNA1E, CACNA1F, CACNA1G, CACNA1H, CACNA1I, CACNA1S, CALHM1, CALHM3, CALHM6, CATSPER1, CATSPER2, CATSPER3, CATSPER4, CDH17, CFTR, CLCN1, CLCN2, CLCN3, CLCN4,
CLCN5, CLCN6, CLCN7, CLCNK, CLDN17, CNGA1, CNGA2, CNGA3, CNGA4, CNGB1, CNGB3, CNNM1, CNNM2, CNNM3, CNNM4, CYB561A3, CYB561D1, CYB561D2, CYBRD1, FLVCR1, FLVCR2, GJA1, GJA10, GJA3, GJA4,
GJA5, GJA8, GJA9, GJB1, GJB2, GJB3, GJB4, GJB5, GJB6, GJB7, GJC1, GJC2, GJC3, GJD2, GJD4, GJE1, GPR155, GSDMD, GSDME, HCN1, HCN2, HCN3, HCN4, HTR3A, HTR3B,
HVCN1, I3LV60, ITPR1, ITPR2, ITPR3, KCNA1, KCNA10, KCNA2, KCNA3, KCNA4, KCNA5, KCNA6, KCNA7, KCNAB1, KCNB1, KCNB2, KCNC1, KCNC2, KCNC3, KCNC4, KCND1, KCND2, KCND3, KCNF1, KCNG1,
KCNG2, KCNG3, KCNG4, KCNH1, KCNH2, KCNH3, KCNH4, KCNH5, KCNH6, KCNH7, KCNH8, KCNMA1, KCNQ1, KCNQ2, KCNQ3, KCNQ4, KCNQ5, KCNS1, KCNS2, KCNS3, KCNU1, KCNV1, KCNV2, KDSR, LOC100156775,
LOC100156854, LOC100522735, LOC100523440, LOC100523609, LOC100523732, LOC100523792, LOC100523969, LOC100524147, LOC100524318, LOC100524499, LOC100525318, LOC100620627, LOC100625564, LOC100626318, LOC100626407, LOC100626505, LOC100628233, LOC102157639, LOC102159834, LOC102167784, LOC110255287, LRP6, LRRC8B, LRRC8C, LRRC8D,
MFSD1, MFSD8, MIP, MMGT1, MPEG1, MPV17, NALCN, OCA2, P2RX3, PANX2, PANX3, PKD2L1, RALBP1, RHAG, RYR1, RYR2, RYR3, SCN10A, SCN11A, SCN1A, SCN2A, SCN3A, SCN4A, SCN5A, SCN7A,
SCN8A, SCN9A, SFXN1, SFXN2, SFXN3, SFXN4, SFXN5, SLC10A7, SLC12A1, SLC12A2, SLC12A3, SLC12A4, SLC12A5, SLC12A6, SLC12A7, SLC12A8, SLC12A9, SLC13A1, SLC13A2, SLC13A3, SLC15A1, SLC15A2, SLC15A3, SLC15A4, SLC16A1,
SLC16A10, SLC16A11, SLC16A12, SLC16A13, SLC16A14, SLC16A2, SLC16A3, SLC16A4, SLC16A5, SLC16A6, SLC16A7, SLC16A8, SLC16A9, SLC17A1, SLC17A2, SLC17A3, SLC17A4, SLC17A5, SLC17A6, SLC17A7, SLC17A8, SLC17A9, SLC18A1, SLC18A2, SLC18A3,
SLC18B1, SLC19A2, SLC20A1, SLC22A13, SLC22A14, SLC22A15, SLC22A17, SLC22A23, SLC22A4, SLC22A5, SLC22A7, SLC23A1, SLC23A2, SLC23A3, SLC24A1, SLC24A2, SLC24A3, SLC24A4, SLC24A5, SLC25A10, SLC25A11, SLC25A12, SLC25A13, SLC25A14, SLC25A16,
SLC25A17, SLC25A19, SLC25A21, SLC25A22, SLC25A23, SLC25A24, SLC25A25, SLC25A26, SLC25A27, SLC25A30, SLC25A31, SLC25A36, SLC25A39, SLC25A4, SLC25A40, SLC25A41, SLC25A42, SLC25A43, SLC25A44, SLC25A45, SLC25A47, SLC25A48, SLC25A5, SLC25A6, SLC26A1,
SLC26A10, SLC26A11, SLC26A2, SLC26A3, SLC26A4, SLC26A5, SLC26A6, SLC26A7, SLC26A8, SLC26A9, SLC29A4, SLC2A1, SLC2A10, SLC2A11, SLC2A12, SLC2A2, SLC2A3, SLC2A4, SLC2A5, SLC2A6, SLC2A7, SLC2A8, SLC2A9, SLC30A1, SLC30A10,
SLC30A2, SLC30A3, SLC30A4, SLC30A5, SLC30A6, SLC30A7, SLC30A8, SLC30A9, SLC33A2, SLC35B1, SLC35B3, SLC35B4, SLC35F1, SLC35F2, SLC35F6, SLC37A1, SLC37A2, SLC37A3, SLC37A4, SLC39A1, SLC39A10, SLC39A11, SLC39A12, SLC39A13, SLC39A14,
SLC39A2, SLC39A4, SLC39A5, SLC39A6, SLC39A7, SLC39A8, SLC39A9, SLC40A1, SLC43A1, SLC43A2, SLC43A3, SLC44A4, SLC45A1, SLC45A2, SLC45A4, SLC46A2, SLC46A3, SLC47A1, SLC47A2, SLC49A3, SLC49A4, SLC4A2, SLC4A5, SLC51A, SLC51B,
SLC5A1, SLC5A10, SLC5A11, SLC5A12, SLC5A2, SLC5A3, SLC5A4, SLC5A5, SLC5A6, SLC5A7, SLC5A8, SLC5A9, SLC67A1, SLC67A2, SLC71A1, SLC71A2, SLC75A1, SLC7A1, SLC7A10, SLC7A11, SLC7A13, SLC7A14, SLC7A2, SLC7A3, SLC7A4,
SLC7A5, SLC7A7, SLC7A8, SLC7A9, SLC8A1, SLC8A2, SLC8A3, SLC8B1, SLC9A1, SLC9A2, SLC9A3, SLC9A4, SLC9A5, SLC9A6, SLC9A7, SLC9A8, SLC9A9, SLC9C1, SLC9D1, SLCO1A2, SLCO1B2, SLCO1C1, SLCO2A1, SLCO2B1, SLCO3A1,
SLCO4A1, SLCO4C1, SLCO5A1, SLCO6A1, SPNS1, SPNS2, SPNS3, SV2A, SV2B, SV2C, SVOP, SVOPL, TAP1, TAP2, TMEM184A, TMEM184B, TMEM184C, TMEM266, TOMM40, TOMM40L, TPCN1, TPCN2, TRPA1, TRPC4, TRPC5,
TRPM1, TRPM2, TRPM3, TRPM4, TRPV2, TRPV4, TRPV5, UCP2, UCP3, VDAC1, VDAC2, VDAC3

Genes annotated directly: involved in, IEA; IBA (51):
- A0A5G2RCB3
- ABCB11 (ATP binding cassette subfamily B member 11)
- ABCB5 (ATP binding cassette subfamily B member 5)
- ABCB6 (ATP binding cassette subfamily B member 6)
- ABCB7 (ATP binding cassette subfamily B member 7)
- ABCB8 (ATP binding cassette subfamily B member 8)
- ABCB9 (ATP binding cassette subfamily B member 9)
- ABCC10 (ATP binding cassette subfamily C member 10)
- ABCC11 (ATP binding cassette subfamily C member 11)
- ABCC12 (ATP binding cassette subfamily C member 12)
- ABCC13 (ATP binding cassette subfamily C member 13)
- ABCC2 (ATP binding cassette subfamily C member 2)
- ABCC3 (ATP binding cassette subfamily C member 3)
- ABCC5 (ATP binding cassette subfamily C member 5)
- ABCC6 (ATP binding cassette subfamily C member 6)
- ABCC8 (ATP binding cassette subfamily C member 8)
- ABCG1 (ATP binding cassette subfamily G member 1)
- LOC100152536 (ATP binding cassette subfamily C member 4 (PEL blood group))
- LOC100153359 (ATP-binding cassette sub-family C member 4-like)
- LOC100513779 (organic anion transporter 7)
- LOC100514149 (solute carrier family 22 member 20)
- LOC100514700 (solute carrier family 22 member 10)
- LOC100517850 (ATP-binding cassette sub-family C member 4-like)
- LOC100518860
- LOC100737764
- LOC100737875 (solute carrier family 22 member 10-like)
- LOC100738425 (ATP-binding cassette sub-family C member 4)
- LOC102164585 (organic anion transporter 7-like)
- LOC106505329
- LOC110255291 (organic anion transporter 7)
- LOC110255845
- SLC13A4 (solute carrier family 13 member 4)
- SLC13A5 (solute carrier family 13 member 5)
- SLC15A5 (solute carrier family 15 member 5)
- SLC22A1 (solute carrier family 22 member 1)
- SLC22A11 (solute carrier family 22 member 11)
- SLC22A12 (solute carrier family 22 member 12)
- SLC22A16 (solute carrier family 22 member 16)
- SLC22A2 (solute carrier family 22 member 2)
- SLC22A3 (solute carrier family 22 member 3)
- SLC22A8 (solute carrier family 22 member 8)
- SLC25A32 (solute carrier family 25 member 32)
- SLC2A13 (solute carrier family 2 member 13)
- SLC35B2 (solute carrier family 35 member B2)
- SLC44A1 (solute carrier family 44 member 1)
- SLC44A2 (solute carrier family 44 member 2)
- SLC44A3 (solute carrier family 44 member 3)
- SLC44A5 (solute carrier family 44 member 5)
- SLC46A1 (solute carrier family 46 member 1)
- SLC9B1 (solute carrier family 9 member B1)
- SLC9B2 (solute carrier family 9 member B2)

Shown not to apply (1):
- ATP1B4 (ATPase Na+/K+ transporting family member beta 4): involved in, ISS

Complexes and other annotated entities (1):
- Sodium:potassium-exchanging ATPase complex, FXYD2 variant: involved in, IDA PMID:18075585
